Gene list: zonula adherens
Species: Homo sapiens
Database: Harmonizome dataset GO Cellular Component Annotations 2015
Description: A cell-cell adherens junction which forms a continuous belt near the apex of epithelial cells. (Gene Ontology, GO_0005915)
Link: http://amigo.geneontology.org/amigo/term/GO:0005915
Set type: cellular component

Genes (8):
CAMSAP3, CTNNA1, CTNND1, JUP, KIFC3, NECTIN2, PLEKHA7, SORBS1
